HPO Gene-Disease Associations
Organism: Homo sapiens
Source: Harmonizome
Phenotype-causing gene mutations of human phenotypes from disease knowledgebases

CDH3, ELOVL4, PROM1, TIMP3 (macular dystrophy; Macular dystrophy is a nonspecific term for premature retinal cell aging and cell death, generally confied to the macula in which no clear extrinsic cause is evident. (Human Phenotype Ontology, HP_0007754))
NECTIN4 (2-3 toe cutaneous syndactyly)
GJC2, MPC1, NPHP4, PLP1, SLC16A2 (rotary nystagmus; A form of nystagmus in which the eyeball makes rotary motions around the axis. (Human Phenotype Ontology, HP_0001583))
FAM111A, LIFR, LRP5, SETBP1, SOST, TGFB1 (thickened cortex of bones; An Abnormality of cortical bone leading to an abnormal thickness of the cortex of affected bones. (Human Phenotype Ontology, HP_0100039))
B3GLCT, BLM, EIF4A3, GLI2, NAA10 (agenesis of incisor; Agenesis of incisor. (Human Phenotype Ontology, HP_0006485))
NOD2 (intermittent generalized erythematous papular rash)
KRT5 (progressive reticulate hyperpigmentation)
ERF (posterior plagiocephaly; Asymmetry of the posterior part of the skull. (Human Phenotype Ontology, HP_0011327))
GALT, KLHL3, NEUROG3, WNK4 (hyperchloremic metabolic acidosis)
CD27, MCM4, MYD88, NRAS (lymphoproliferative disorder)
CLDN16, CLDN19, FXYD2, IFT122, SLC12A3 (abnormal urine magnesium concentration; An abnormal concentration of magnesium the urine. (Human Phenotype Ontology, HP_0012607))
ATP6V0A2, FGFR2, PLOD1, ZNF469 (palmoplantar cutis laxa; Loose, wrinkled skin of hands and feet. (Human Phenotype Ontology, HP_0007517))
FGFR2, FLNA, HOXD13 (broad distal phalanx of the thumb; Increased width of the distal phalanx of thumb. (Human Phenotype Ontology, HP_0009642))
KCTD1 (3-4 finger cutaneous syndactyly; A soft tissue continuity in the A/P axis between fingers 4 and 4. (Human Phenotype Ontology, HP_0011939))
B3GAT3, ESCO2, FLNB, GDF5 (talipes equinovalgus; A deformity of foot and ankle in which the foot is bent down and outwards. (Human Phenotype Ontology, HP_0001772))
ALX3, ALX4, BCOR, EFNB1 (bifid nasal tip; A splitting of the nasal tip. Visually assessable vertical indentation, cleft, or depression of the nasal tip. (Human Phenotype Ontology, HP_0000456))
COL2A1, COMP, CREBBP, PHF6, SMAD3, TRPS1 (juvenile aseptic necrosis; Juvenile aseptic necrosis comprises a group of orthopedic diseases characterized by interruption of the blood supply of a bone, followed by localized bony necrosis most often of the epiphyses of bones of children or teenagers. (Human Phenotype Ontology, HP_0100323))
ATP6V0A2, FGFR2, PLOD1, PYCR1, ZNF469 (excessive wrinkled skin)
TIMM8A (infantile sensorineural hearing impairment; A form of sensorineural hearing impairment with infantile onset. (Human Phenotype Ontology, HP_0008610))
MGP, SLC26A2 (costal cartilage calcification; Calcification of the costal cartilages, which are bars of hyaline cartilage found at the anterior ends of the ribs which serve to prolong the ribs forward and contribute to the elasticity of the walls of the thorax. (Human Phenotype Ontology, HP_0006646))
CHRNG, IRF6 (intercrural pterygium; A pterygium (or pterygia) in the intercrural (groin) region. (Human Phenotype Ontology, HP_0009757))
PRNP (loss of facial expression)
FGD1 (abnormal upper to lower segment ratio; A deviation from normal of the relation between the upper and the lower segment of the body, where the lower segment is defined as the length between the top of pubic symphysis to floor, and the upper segment is defined as the top of head to top of pubic symphysis. (Human Phenotype Ontology, HP_0012772))
GCLC (late-onset spinocerebellar degeneration)
PMM2 (olivopontocerebellar hypoplasia; Hypoplasia of the cerebellum, pontine nuclei, and inferior olivary nucleus. (Human Phenotype Ontology, HP_0006955))
FKBP14, MYH9 (high-frequency sensorineural hearing impairment; A form of sensorineural hearing impairment that affects primarily the higher frequencies. (Human Phenotype Ontology, HP_0001757))
HTRA1 (arteriosclerosis of small cerebral arteries; Arteriosclerosis (increased thickness, increased stiffness, loss of elasticity) of the small arteries of the brain. (Human Phenotype Ontology, HP_0004931))
CRYGS (membranous cataract; A form of cataract in which the lens substance has shrunk, leaving a collapsed, flattened capsule with little or no cortex or epithelium on the lens. (Human Phenotype Ontology, HP_0010922))
KIF22 (large joint dislocations)
FGF10, FGFR2, FGFR3, IHH (radial deviation of the 3rd finger; Displacement of the 3rd finger towards the radial side (i.e., towards the thumb). (Human Phenotype Ontology, HP_0009462))
